# normal isoleucine import

Organism: Schizosaccharomyces pombe
Source: PomBase single-locus phenotype annotations

A cellular process phenotype observed in the vegetative growth phase of the life cycle in which isoleucine import into the cell is normal (i.e. indistinguishable from wild type).

Genes whose perturbation gives this phenotype (1):
- avt5 (vacuolar amino acid transmembrane transporter Avt5): avt5delta (deletion, Substance quantification) PMID:20388511

Identifier: FYPO:0001600
Synonyms: normal isoleucine import during vegetative growth; normal isoleucine import into cell; normal isoleucine uptake; normal L-isoleucine import; normal L-isoleucine import across plasma membrane
Parent terms: is a normal amino acid import
